muscle cell of abdominal 7 lateral transverse muscle 4
Drosophila melanogaster, FlyBase phenotype annotations (phenotypic class, or the anatomical structure affected)

Any muscle cell (FBbt:00005074) that is part of some abdominal 7 lateral transverse muscle 4 (FBbt:00058750).

Identifier: FBbt:00000949
Synonyms: A7 LT4 cell
Parent terms: is a muscle cell of A1-7 lateral transverse muscle 4; is a abdominal 7 lateral transverse muscle cell; part of abdominal 7 lateral transverse muscle 4

Genes whose perturbation gives this phenotype (2):
- Dr (Drop): Dr<Δ68> PMID:9486795
- numb (numb): numb<1> PMID:9428422
